Organism: Mus musculus
Source: Rat Genome Database disease ontology annotations
Evidence codes: IAGP association of genotype and phenotype; ISO sequence orthology

Genes annotated directly (1):
- Myo6 (myosin VI): IAGP from MouseDO; ISO from CTD; ISO from OMIM; 1 more

Disease: autosomal recessive nonsyndromic deafness 37
An autosomal recessive nonsyndromic deafness that is characterized by prelingual onset and has material basis in mutation in the MYO6 gene on chromosome 6q14.
Identifier: DOID:0110495
Synonyms: autosomal recessive deafness 37; AUTOSOMAL RECESSIVE NONSYNDROMIC HEARING LOSS 37; DFNB37
Parent terms: is a autosomal recessive nonsyndromic deafness
